Gastric Cardia Carcinoma
Homo sapiens, Enrichr library DisGeNET

Set type: genes associated with a disease
Resource: https://www.disgenet.org

Genes (18):
- CDKN2A (cyclin dependent kinase inhibitor 2A)
- CYP1A1 (cytochrome P450 family 1 subfamily A member 1)
- CYP2E1 (cytochrome P450 family 2 subfamily E member 1)
- CYP4F3 (cytochrome P450 family 4 subfamily F member 3)
- GSTK1 (glutathione S-transferase kappa 1)
- GSTM1 (glutathione S-transferase mu 1)
- GSTP1 (glutathione S-transferase pi 1)
- GSTT1 (glutathione S-transferase theta 1)
- IL2 (interleukin 2)
- IL4 (interleukin 4)
- MDM2 (MDM2 proto-oncogene)
- PLCE1 (phospholipase C epsilon 1)
- PRKAA1 (protein kinase AMP-activated catalytic subunit alpha 1)
- SLCO6A1 (solute carrier organic anion transporter family member 6A1)
- TLR4 (toll like receptor 4)
- TP53 (tumor protein p53)
- TPT1 (tumor protein, translationally-controlled 1)
- XRCC1 (X-ray repair cross complementing 1)
